# Corpus Striatum

Organism: Homo sapiens
Source: Enrichr library PhenGenI Association 2021
Set type: genes mapped to variants associated with a trait
Resource: https://www.ncbi.nlm.nih.gov/gap/phegeni

Genes (16):
- CNTNAP5 (contactin associated protein family member 5)
- CREB3L4 (cAMP responsive element binding protein 3 like 4)
- DENND4B (DENN domain containing 4B)
- EPB41L2 (erythrocyte membrane protein band 4.1 like 2)
- FMO6P (flavin containing dimethylaniline monoxygenase 6, pseudogene)
- GATAD2B (GATA zinc finger domain containing 2B)
- LOC101928964
- LOC400794
- MIR1295B (microRNA 1295b)
- MIR646 (microRNA 646)
- MTCO2P1 (MT-CO2 pseudogene 1)
- SLC27A3 (solute carrier family 27 member 3)
- SLC39A1 (solute carrier family 39 member 1)
- TSN (translin)
- UQCRFS1 (ubiquinol-cytochrome c reductase, Rieske iron-sulfur polypeptide 1)
- VSTM2B (V-set and transmembrane domain containing 2B)
